inner mitochondrial membrane organization
Macaca mulatta, Gene Ontology annotations

A process that is carried out at the cellular level which results in the assembly, arrangement of constituent parts, or disassembly of the mitochondrial inner membrane.

Identifier: GO:0007007
Synonyms: inner mitochondrial membrane organisation; mitochondrial inner membrane organization
Parent terms: is a mitochondrial membrane organization
Child terms with annotated genes: protein insertion into mitochondrial inner membrane from matrix (5); cristae formation (12); protein insertion into mitochondrial inner membrane (10); mitochondrial inner membrane fusion (1)
Aspect: biological process
Evidence codes: IBA biological aspect of ancestor; IEA electronic annotation

Genes annotated directly (4):
- CHCHD3 (coiled-coil-helix-coiled-coil-helix domain containing 3): involved in, IBA; IEA
- GHITM (growth hormone inducible transmembrane protein): involved in, IBA; IEA
- TAFAZZIN (tafazzin, phospholipid-lysophospholipid transacylase): involved in, IBA
- TMEM11 (transmembrane protein 11): involved in, IBA

Genes annotated directly: involved in, IEA (4):
CHCHD10, CIBAR1, LETM1, OPA1

Further genes annotated to more specific terms (23):
APOO, TIMM8A, APOOL, OXA1L, COX18, G7NMJ0, ROMO1, TIMM13, TIMM9, IMMT, TIMM22, TOMM70, CHCHD6, AGK, MAIP1, TIMM10, SLC25A46, SAMM50, TMEM126A, DNAJC11, BCS1L, TIMM29, TIMM10B
